Organism: Mus musculus
Source: miEAA, GO Annotations indirect mature

microRNAs (38):
- mmu-miR-654-3p
- mmu-miR-23a-3p
- mmu-miR-466i-3p
- mmu-miR-466d-5p
- mmu-miR-9-5p
- mmu-miR-362-3p
- mmu-miR-10a-5p
- mmu-miR-1896
- mmu-miR-106b-5p
- mmu-miR-466o-3p
- mmu-miR-329-3p
- mmu-miR-27a-3p
- mmu-miR-1199-5p
- mmu-miR-466f-3p
- mmu-miR-216b-5p
- mmu-miR-342-3p
- mmu-miR-1941-5p
- mmu-miR-1195
- mmu-miR-3071-5p
- mmu-miR-1188-5p
- mmu-miR-377-3p
- mmu-miR-344c-3p
- mmu-miR-338-5p
- mmu-miR-24-3p
- mmu-miR-466q
- mmu-miR-344-3p
- mmu-miR-466k
- mmu-miR-3089-5p
- mmu-miR-29b-3p
- mmu-miR-17-5p
- mmu-miR-466l-5p
- mmu-miR-500-3p
- mmu-miR-541-5p
- mmu-miR-466m-3p
- mmu-miR-878-5p
- mmu-miR-5135
- mmu-miR-466i-5p
- mmu-miR-501-3p

microRNA set: positive regulation of T cell apoptotic process (GO:0070234)
